# mucociliary clearance (GO:0120197)

Organism: Mus musculus
Source: miEAA, GO Annotations indirect mature

microRNAs (13):
mmu-miR-298-5p, mmu-miR-31-5p, mmu-miR-3082-3p, mmu-miR-7b-5p, mmu-miR-546, mmu-miR-804, mmu-miR-329-3p, mmu-miR-5123, mmu-miR-709, mmu-miR-362-3p, mmu-miR-96-3p, mmu-miR-3102-5p, mmu-miR-1839-5p
